Organism: Mus musculus
Source: miEAA, miRTarBase mature

microRNAs (6):
mmu-let-7b-5p, mmu-miR-19b-3p, mmu-miR-3059-5p, mmu-miR-340-5p, mmu-miR-3473c, mmu-miR-7b-5p

microRNA set: Agap1
